FDXR
Homo sapiens, Harmonizome dataset MSigDB Cancer Gene Co-expression Modules

ferredoxin reductase. This gene encodes a mitochondrial flavoprotein that initiates electron transport for cytochromes P450 receiving electrons from NADPH. Multiple alternatively spliced transcript variants have been found for this gene. [provided by RefSeq, Apr 2012] (NCBI Entrez Gene Database, 2232)

Link: http://www.broadinstitute.org/gsea/msigdb/cards/MORF_FDXR
Set type: co-expressed gene
Association: gene-gene associations by co-expression of genes across collections of microarray samples
Measurement: gene expression by microarray or RNA-seq

Genes (224):
NFYB, USP19, CRHR2, TBX5, GSK3B, CYP4F12, PAXIP1, TBCD, RASSF1, EIF5B, MYC, SLC30A1, NCKIPSD, HSF4, KLHDC10, GLE1, PPIL2, MSX1, PAX9, TMEM11, SLC13A2, SH2B1, NUDT3, PVT1, AP3B1,
LMO1, CEP135, ENTREP1, F7, SIX3, PAX8, RCE1, CHD3, EXTL3, CRCP, MYO9B, FANCG, SLC6A9, JAK3, TAF2, PMF1, CYP19A1, DIP2C, PRKCSH, FKBP15, BPHL, CRYAA, BTD, CD8B, SLC2A1,
AGPAT1, TNFRSF25, HTR4, TNP1, ERCC2, HTR7, MFN2, PAIP2B, ZKSCAN3, PIGB, MC2R, TCF7, MLN, ARSL, DDX11, ECE2, CNP, CPSF4, SLC12A4, SLC22A24, MT4, IGSF9B, ITPR2, PTPN9, PIK3CB,
ADAMTSL2, IRF2, CARD10, TBC1D22A, IKBKE, SLC25A11, IPCEF1, SPEF1, KAT8, TRIM27, DHRS1, SULT1A1, GPR35, CD6, PCBP3, SETD1B, SLC4A3, GRK4, ANKRD12, FDXR, CLP1, SSTR5, CHRND, NDST1, RPS6KB2,
IRF2BP1, ALDOC, CDK5R1, SLC5A2, AP2A2, LTBP4, JRK, IMPA1, PIGR, ABHD14A, CYP11A1, KRT86, HMG20B, IGHMBP2, PPP5C, KHNYN, GTF2H3, SIK3, TMEM94, MGAT1, PARVB, ADAM15, SLC6A7, PML, TUBGCP2,
CBARP, GRIK5, TM4SF5, LOC166994, MTX1, LSM1, CASP2, ITIH4, PRSS16, LDB1, RBM8A, CNTN2, SDC3, DGCR11, PLEKHB1, PCGF1, SLC24A1, AGER, CAMK2B, RABGGTA, JAG1, HACL2, B4GALT3, NELFB, HSPB2,
TCOF1, CLPX, PITPNM1, TPR, GALNT2, KLHL18, HOXD4, HAUS5, DDB1, WWOX, CRYBA4, AQP5, KRT33A, CSNK2A1, ZNF592, RTN2, NFIC, MR1, LTK, RANBP2, RBBP8, LBP, PARN, TLN2, BCL2,
KYAT1, SLC30A3, FRYL, MUTYH, MPP2, HNRNPL, CALCOCO1, ENTREP3, TTI1, NFRKB, FUT6, LSM12, ELK1, ATRX, AMFR, BAHD1, TUBGCP4, DKK4, ERAL1, DPT, RERE, CAMK2G, WNT10B, WDR62, EFNA2,
COLQ, EML3, CMA1, DOK1, CLOCK, PKMYT1, KANK2, KIFC3, RFC5, SLC16A5, SPTB, GRIP2, CSTF3, TBX1, ZNF500, MUSK, CDK13, PPP1R10, DAPK2, PHB1, SFSWAP, RPA2, DDX51, IKBKG
